abnormal tumor necrosis factor level
Rattus norvegicus, Rat Genome Database, Mammalian Phenotype annotations

deviation from the normal levels of a serum glycoprotein produced by activated macrophages and NK cells and involved in initiating local inflammatory responses, particularly by its action on the endothelium of local blood vessels; its actions result in increased vascular permeability and induction of expression of adhesion molecules on the endothelium

Identifier: MP:0008752
Synonyms: abnormal cachectin level; abnormal TNF level; abnormal TNFA level; abnormal tumor necrosis factor alpha level; abnormal tumour necrosis factor alpha level; abnormal tumour necrosis factor level
Parent terms: is a abnormal cytokine level
Child terms with annotated genes: abnormal circulating tumor necrosis factor level (4)

Genes whose perturbation gives this phenotype (1):
- Cyp2j4 (cytochrome P450, family 2, subfamily j, polypeptide 4): PMID:29656108

Further genes annotated to more specific terms (4):
Arsb, Gja8, Gla, Il1rl2
